Organism: Mus musculus
Source: miEAA, GO Annotations indirect mature

microRNAs (6):
- mmu-miR-9-5p
- mmu-miR-188-5p
- mmu-miR-15a-5p
- mmu-miR-99b-5p
- mmu-miR-370-3p
- mmu-miR-666-3p

microRNA set: RNA polymerase III type 1 promoter sequence-specific DNA binding (GO:0001002)
